GO term: synaptic vesicle
Species: Drosophila melanogaster
Database: Gene Ontology annotations
Description: A secretory organelle, typically 50 nm in diameter, of presynaptic nerve terminals; accumulates in high concentrations of neurotransmitters and secretes these into the synaptic cleft by fusion with the 'active zone' of the presynaptic plasma membrane.
Identifier: GO:0008021
Parent terms: is a exocytic vesicle; part of presynapse
Child terms with annotated genes: synaptic vesicle membrane (25); synaptic vesicle, readily releasable pool (1)
Aspect: cellular component
Evidence codes: HDA high-throughput direct assay; IBA biological aspect of ancestor; IDA direct assay; IEA electronic annotation; IGI genetic interaction; IPI physical interaction; ISS sequence or structural similarity; NAS non-traceable author statement

Genes annotated directly (43):
- spas (spastin): colocalizes with, IDA PMID:15242610
- VGlut (Vesicular glutamate transporter): located in, IDA PMID:16378756
- nSyb (neuronal Synaptobrevin): colocalizes with, IDA PMID:21931740 | located in, NAS PMID:10798391; IDA PMID:17470283
- Rab27 (Rab27): located in, HDA PMID:22000105
- Vap33 (VAMP-associated protein 33kDa): located in, NAS PMID:10798391
- Syt7 (Synaptotagmin 7): located in, ISS PMID:10908590
- Dap160 (Dynamin associated protein 160): located in, IDA PMID:19850080
- Cadps (Calcium-dependent secretion activator): located in, NAS PMID:10798391
- prt (portabella): located in, IDA PMID:22017990
- Rab3-GAP (Rab3 GTPase activating protein): located in, NAS PMID:10798391
- Rab9 (Rab9): located in, HDA PMID:22000105
- mfr (misfire): located in, ISS PMID:10908590
- Vps45 (Vacuolar protein sorting 45): located in, NAS PMID:10798391
- CanB2 (Calcineurin B2): located in, NAS PMID:10798391
- Csp (Cysteine string protein): located in, IDA PMID:19850080
- Eps-15 (Epidermal growth factor receptor pathway substrate clone 15): colocalizes with, IDA PMID:17620409
- Rab5 (Rab5): located in, IDA PMID:12876219; IEA
- comt (comatose): colocalizes with, IDA PMID:21316453
- stac (staccato): located in, NAS PMID:10798391
- lovit (loss of visual transmission): located in, IDA PMID:31042461
- Frq2 (Frequenin 2): located in, NAS PMID:10798391
- unc-13-4A (unc-13-4A): located in, NAS PMID:10798391
- Gdi (GDP dissociation inhibitor): located in, NAS PMID:10798391
- Sytbeta (Synaptotagmin beta): located in, ISS PMID:10908590
- jeb (jelly belly): located in, IDA PMID:22949158
- Snapin (SNAP associated protein): is active in, IBA | located in, NAS PMID:10798391; IDA PMID:22723711
- Dysb (Dysbindin): located in, IDA PMID:19965435
- Scamp (scamp): located in, NAS PMID:10798391
- CanA1 (Calcineurin A1): located in, NAS PMID:10798391
- stnB (stoned B): is active in, IBA | located in, IGI with Syt1 PMID:11069931; IPI with Syb PMID:11069931; IPI with Csp PMID:11069931; IPI with Syt1 PMID:11069931
- Rab3 (Rab3): colocalizes with, IDA PMID:21931740 | located in, NAS PMID:10798391; HDA PMID:22000105; IEA
- Catsup (Catecholamines up): located in, IDA PMID:21985068
- CanB (Calcineurin B): located in, NAS PMID:10798391
- stnA (stoned A): located in, IGI with Syt1 PMID:11069931; IPI with Csp PMID:11069931; IPI with Syt1 PMID:11069931; IEA
- Hip14 (Huntingtin-interacting protein 14): located in, IDA PMID:18032660
- Rab8 (Rab8): located in, HDA PMID:22000105
- Syt4 (Synaptotagmin 4): located in, ISS PMID:10908590
- Rab3-GEF (Rab3 GDP-GTP exchange factor): located in, NAS PMID:10798391
- Vha100-1 (Vacuolar H[+] ATPase 100kD subunit 1): located in, IDA PMID:20513768
- Rep (Rab escort protein): located in, NAS PMID:10798391
- Syb (Synaptobrevin): located in, NAS PMID:10798391
- Syt1 (Synaptotagmin 1): located in, IDA PMID:15263020; IDA PMID:15824135; IDA PMID:16600855; IDA PMID:19822673; 2 more
- Syx1A (Syntaxin 1A): located in, IDA PMID:7834751

Genes annotated directly: located in, IEA (8):
- brp (bruchpilot)
- CG1418 (uncharacterized protein)
- CG2611 (uncharacterized protein)
- fwe (flower)
- LanA (Laminin A)
- nwk (nervous wreck)
- rogdi (rogdi)
- Syn (Synapsin)

Genes annotated directly: is active in, IBA (6):
AP-2mu lap PICK1 Septin4 Syngr Syx7

Further genes annotated to more specific terms (16):
BORCS5, Clc, cpx, Dop1R2, Hdc, Lamp1, Mctp, MFS9, Rph, sky, Sytalpha, Syx6, unc-13, VGAT, Vmat, wls
